Organism: Homo sapiens
Source: miEAA, NPInter mature

microRNAs (32):
hsa-miR-545-3p, hsa-miR-888-3p, hsa-miR-548d-3p, hsa-miR-559, hsa-miR-3140-3p, hsa-miR-548t-5p, hsa-miR-495-3p, hsa-miR-548n, hsa-miR-4287, hsa-miR-1323, hsa-miR-326, hsa-miR-548h-5p, hsa-miR-548o-3p, hsa-miR-548l, hsa-miR-520d-3p, hsa-miR-548k, hsa-miR-548j-5p, hsa-miR-1296-5p, hsa-miR-548i, hsa-miR-548x-3p, hsa-miR-146a-3p, hsa-miR-524-3p, hsa-miR-486-3p, hsa-miR-593-3p, hsa-miR-2116-3p,
hsa-miR-548a-5p, hsa-miR-548c-3p, hsa-miR-3116, hsa-miR-548b-3p, hsa-miR-548w, hsa-miR-29b-1-5p, hsa-miR-1266-5p

microRNA set: ERBB2
